retinitis pigmentosa 2
Danio rerio, Alliance of Genome Resources disease annotations

A retinitis pigmentosa that has material basis in mutation in the RP2 gene on chromosome Xp11.3.

Identifier: DOID:0110415
Synonyms: RP2; RP2-RELATED CONDITION; RP2-RELATED DISORDERS
Parent terms: is a X-linked monogenic disease; is a retinitis pigmentosa
Evidence codes: IC inferred by curator; IEA electronic annotation

Associated genes (2):
- rp2 (RP2 activator of ARL3 GTPase): implicated via orthology, IEA based on RP2 (Hsa), Rp2 (Mmu) | implicated, IC (hzu2) PMID:28209709
- arl3b (ARF like GTPase 3b): implicated via orthology, IEA based on Arl3 (Mmu)
